# positive regulation of growth rate (GO:0040010)

Organism: Homo sapiens
Source: miEAA, GO Annotations indirect mature

microRNAs (1):
- hsa-miR-484
